Disease: Charcot-Marie-Tooth disease axonal type 2T
Species: Mus musculus
Database: Alliance of Genome Resources disease annotations
Description: A Charcot-Marie-Tooth disease type 2 that has material basis in homozygous or compound heterozygous mutation in the MME gene on chromosome 3q25.
Identifier: DOID:0110160
Synonyms: AR-CMT2T; Charcot-Marie-Tooth disease, axonal, autosomal recessive, type 2T; CHARCOT-MARIE-TOOTH DISEASE TYPE 2T; CHARCOT-MARIE-TOOTH NEUROPATHY, TYPE 2T; CMT2T; MME-RELATED AUTOSOMAL DOMINANT CHARCOT MARIE TOOTH DISEASE TYPE 2
Parent terms: is a Charcot-Marie-Tooth disease type 2; is a autosomal dominant disease; is a autosomal recessive disease
Evidence codes: IEA electronic annotation

Associated genes (1):
- Mme (membrane metallo endopeptidase): implicated via orthology, IEA based on MME (Hsa)
